SLC24A4
Homo sapiens, miEAA, miRTarBase mature

microRNAs (106):
hsa-miR-10a-5p, hsa-miR-10b-5p, hsa-miR-1247-3p, hsa-miR-1270, hsa-miR-1285-3p, hsa-miR-1292-3p, hsa-miR-1324, hsa-miR-140-3p, hsa-miR-1827, hsa-miR-183-5p, hsa-miR-18b-3p, hsa-miR-196a-3p, hsa-miR-20b-3p, hsa-miR-2114-5p, hsa-miR-2467-5p, hsa-miR-27b-5p, hsa-miR-3166, hsa-miR-3187-5p, hsa-miR-3188, hsa-miR-339-5p, hsa-miR-3613-3p, hsa-miR-3622b-5p, hsa-miR-3664-3p, hsa-miR-371a-5p, hsa-miR-371b-5p,
hsa-miR-372-5p, hsa-miR-373-5p, hsa-miR-377-5p, hsa-miR-3914, hsa-miR-3975, hsa-miR-4252, hsa-miR-4302, hsa-miR-4310, hsa-miR-4316, hsa-miR-4421, hsa-miR-4426, hsa-miR-4433a-3p, hsa-miR-4509, hsa-miR-455-3p, hsa-miR-4647, hsa-miR-4649-3p, hsa-miR-4662b, hsa-miR-4668-5p, hsa-miR-4683, hsa-miR-4695-5p, hsa-miR-4722-5p, hsa-miR-4733-5p, hsa-miR-4768-3p, hsa-miR-4793-3p, hsa-miR-4797-5p,
hsa-miR-485-5p, hsa-miR-5008-5p, hsa-miR-508-5p, hsa-miR-510-3p, hsa-miR-510-5p, hsa-miR-5189-5p, hsa-miR-5197-5p, hsa-miR-548aa, hsa-miR-548ap-3p, hsa-miR-548as-3p, hsa-miR-548at-3p, hsa-miR-548ay-3p, hsa-miR-548t-3p, hsa-miR-556-5p, hsa-miR-5586-3p, hsa-miR-5588-3p, hsa-miR-561-5p, hsa-miR-5690, hsa-miR-5699-3p, hsa-miR-593-5p, hsa-miR-6086, hsa-miR-6089, hsa-miR-612, hsa-miR-616-5p, hsa-miR-620,
hsa-miR-6499-3p, hsa-miR-6512-3p, hsa-miR-6516-5p, hsa-miR-658, hsa-miR-661, hsa-miR-665, hsa-miR-6715a-3p, hsa-miR-6720-3p, hsa-miR-6720-5p, hsa-miR-6746-5p, hsa-miR-6771-5p, hsa-miR-6776-3p, hsa-miR-6801-5p, hsa-miR-6807-5p, hsa-miR-6808-5p, hsa-miR-6828-5p, hsa-miR-6830-5p, hsa-miR-6849-3p, hsa-miR-6851-3p, hsa-miR-6860, hsa-miR-6884-5p, hsa-miR-6893-5p, hsa-miR-7157-5p, hsa-miR-759, hsa-miR-766-3p,
hsa-miR-7703, hsa-miR-7977, hsa-miR-873-5p, hsa-miR-939-3p, hsa-miR-940, hsa-miR-944
